ZSCAN32 (Homo sapiens): relations recorded in curated interaction databases

ZSCAN32 interacts with ANKS3 (BioGRID) [PMID 33961781]; APEX1 (BioGRID) [PMID 28986522]; CCL1 (IntAct) [PMID 33179750]; CTH (IntAct/BioGRID) [PMID 26186194, 28514442, 33961781]; HSPA8 (IntAct/BioGRID) [PMID 26186194, 28514442, 33961781]; KEAP1 (IntAct/BioGRID) [PMID 25416956]; MAD1L1 (IntAct/BioGRID) [PMID 25416956]; MOV10 (BioGRID) [PMID 22658674]; NTAQ1 (BioGRID) [PMID 32296183]; NXF1 (BioGRID) [PMID 22658674]; PDCD11 (BioGRID) [PMID 33961781]; PGBD1 (IntAct/BioGRID) [PMID 26186194, 28514442, 32296183, 33961781]; PHF1 (BioGRID) [PMID 32296183]; SCAND1 (IntAct/BioGRID/HPRD) [PMID 16189514, 20211142, 26186194, 28514442, 32296183, 33961781]; SCAND3 (IntAct/BioGRID) [PMID 26186194, 28514442, 33961781]; TES (IntAct/BioGRID) [PMID 26186194, 28514442, 33961781]; TRAF2 (IntAct/BioGRID) [PMID 25416956]; TXN2 (BioGRID) [PMID 32296183]; UBR3 (IntAct/BioGRID) [PMID 26186194, 28514442, 33961781]; ZKSCAN1 (IntAct/BioGRID) [PMID 25416956, 26186194, 28514442, 31515488, 33961781]; ZKSCAN2 (BioGRID) [PMID 33961781]; ZKSCAN3 (IntAct/BioGRID) [PMID 26186194, 28514442, 33961781]; ZKSCAN4 (IntAct/BioGRID) [PMID 25416956, 26186194, 26871637, 28514442, 31515488, 32296183 and 1 more]; ZKSCAN7 (IntAct/BioGRID/HPRD) [PMID 16189514, 32296183]; ZKSCAN8 (IntAct/BioGRID) [PMID 26186194, 28514442, 33961781].
ZSCAN32 interacts with ZNF174 (IntAct/BioGRID) [PMID 20211142, 26186194, 28514442, 32296183, 33961781]; ZNF197 (IntAct/BioGRID) [PMID 26186194, 28514442, 33961781]; ZNF213 (IntAct/BioGRID) [PMID 26186194, 28514442, 33961781]; ZNF232 (IntAct/BioGRID) [PMID 26186194, 28514442, 32296183, 33961781]; ZNF24 (IntAct/BioGRID/HPRD) [PMID 16189514, 19060904, 25416956, 26186194, 28514442, 32296183 and 1 more]; ZNF394 (IntAct/BioGRID) [PMID 26186194, 28514442, 33961781]; ZNF396 (BioGRID) [PMID 25416956, 32296183]; ZNF397 (IntAct/BioGRID) [PMID 26186194, 28514442, 33961781]; ZNF444 (IntAct/BioGRID) [PMID 26186194, 28514442, 33961781]; ZNF446 (IntAct/BioGRID/HPRD) [PMID 16189514, 25416956, 26186194, 28514442, 32296183, 33961781]; ZSCAN12 (IntAct/BioGRID) [PMID 25416956, 32296183]; ZSCAN16 (IntAct/BioGRID) [PMID 26186194, 28514442, 32296183, 33961781]; ZSCAN18 (IntAct/BioGRID) [PMID 26186194, 28514442, 33961781]; ZSCAN20 (IntAct/BioGRID) [PMID 26186194, 28514442, 33961781]; ZSCAN21 (IntAct/BioGRID) [PMID 26186194, 28514442, 32296183, 33961781]; ZSCAN22 (IntAct/BioGRID) [PMID 25416956, 26186194, 28514442, 31515488, 32296183, 33961781]; ZSCAN23 (IntAct/BioGRID) [PMID 26186194, 28514442, 33961781]; ZSCAN29 (BioGRID) [PMID 26186194, 32296183, 33961781]; ZSCAN30 (IntAct/BioGRID) [PMID 26186194, 28514442, 33961781].